# glutathione transmembrane transporter activity

Organism: Gallus gallus
Source: Gene Ontology annotations
Aspect: molecular function
Evidence codes: IBA biological aspect of ancestor; IEA electronic annotation

Enables the transfer of glutathione, the tripeptide glutamylcysteinylglycine, from one side of a membrane to the other.

Genes annotated directly (4):
- ABCC1 (ATP binding cassette subfamily C member 1): enables, IBA; IEA
- ABCC5 (ATP binding cassette subfamily C member 5): enables, IEA
- SLC25A39 (solute carrier family 25 member 39): enables, IEA
- SLC25A40 (solute carrier family 25 member 40): enables, IEA

Identifier: GO:0034634
Parent terms: is a tripeptide transmembrane transporter activity; is a modified amino acid transmembrane transporter activity; is a sulfur compound transmembrane transporter activity
